Organism: Homo sapiens
Source: Harmonizome dataset CTD Gene-Disease Associations
Set type: disease
Association: gene-disease associations by manual literature curation
Measurement: association by literature curation

Genes (146):
OPRM1, ABCB1, OPRD1, REN, SLC22A2, CYP2D6, CYP3A4, KCNH2, CASP3, FOS, PRL, TNF, BCL2, CAT, MAPK1, MAPK3, BAX, AVP, NPY, NPPA, IL6, ADRB1, DRD2, BDNF, CYP2C9,
HTR2A, CYP1A2, AGT, ADRB2, INS, ADRA1A, HTR2C, VEGFA, ADRA1D, FASLG, CRH, SLC22A1, TGFB1, TH, EGR1, CASP7, NOS2, SLC6A4, NPPB, EDN1, PTGS2, DEPP1, DRD1, AKT1, NOS3,
MMP2, INHBE, SLC22A3, ADRA1B, HTR1A, NR3C1, IL1B, ASNS, POMC, TAC1, SOD2, SLC2A3, CCL2, MYH7, MAOB, MMP9, CREB1, FAS, HMOX1, NUPR1, RELA, PLCB1, ADRA2A, CYP2C19, GDPD3,
CAMK2A, GSTP1, DBH, SERPINE1, GH1, GAD1, COMT, CALCA, JUN, HPN, OXT, TAGLN, ABCB11, MYC, G6PD, IL10, FNDC4, ADRB3, CYCS, SERPINA3, WIPI1, EPO, ABCC4, IL1A, FABP1,
CYP3A5, DDIT3, CXCL8, DRD3, SOD1, LSS, MAOA, FN1, SLC6A2, ABCC3, GNAS, CYP2C8, CASP9, ACE, CYP1A1, STAT3, CTNNB1, PRKCD, IL2, TNFSF10, LPL, ATP2A2, CASP8, TP53, IGF1,
BCL2L1, LDLR, COL1A1, MAPK14, ABCC2, CREM, UGT1A1, CDKN1A, GJA1, F3, APP, UGT2B17, AP1S1, CCL5, CHGA, MCL1, SREBF1, PPARGC1A, NFKB1, ABCG2, RPS6KB1

Gene set: Hypotension, Orthostatic
Link: http://ctdbase.org/detail.go?type=disease&acc=MESH:D007024
